Organism: Mus musculus
Source: miEAA, GO Annotations indirect mature

microRNAs (15):
- mmu-miR-7b-5p
- mmu-miR-223-3p
- mmu-miR-1a-3p
- mmu-miR-15a-5p
- mmu-miR-298-5p
- mmu-miR-30e-5p
- mmu-miR-466l-5p
- mmu-miR-466k
- mmu-miR-324-3p
- mmu-miR-466d-5p
- mmu-let-7b-5p
- mmu-miR-758-3p
- mmu-miR-296-3p
- mmu-miR-466i-5p
- mmu-miR-133a-3p

microRNA set: insulin-like growth factor receptor activity (GO:0005010)
